inositol-1,3,4,5,6-pentakisphosphate 2-kinase activity
Rattus norvegicus, Gene Ontology annotations

Catalysis of the reaction: 1D-myo-inositol 1,3,4,5,6-pentakisphosphate + ATP = 1D-myo-inositol hexakisphosphate + ADP + H+.

Identifier: GO:0035299
Synonyms: inositol pentakisphosphate 2-kinase activity
Parent terms: is a inositol pentakisphosphate kinase activity
Aspect: molecular function
Evidence codes: IBA biological aspect of ancestor; IDA direct assay; IEA electronic annotation; ISO sequence orthology; ISS sequence or structural similarity

Genes annotated directly (1):
- Ippk (inositol-pentakisphosphate 2-kinase): enables, IDA PMID:15528195; IEA; ISS; IBA; 1 more
